SW156
Homo sapiens, Harmonizome dataset Sanger Dependency Map Cancer Cell Line Proteomics

cell line derived from Kidney Carcinoma Tumour (Cell Model Passports, SIDM01162)

Link: https://cellmodelpassports.sanger.ac.uk/passports/SIDM01162
Set type: cell line
Association: gene-cell line associations by differential expression of genes across cell lines
Measurement: protein expression by mass spectrometry

Higher abundance (98):
- PRPS1 (phosphoribosyl pyrophosphate synthetase 1)
- METAP1 (methionyl aminopeptidase 1)
- CAMK1 (calcium/calmodulin dependent protein kinase I)
- COX6B1 (cytochrome c oxidase subunit 6B1)
- PRKCA (protein kinase C alpha)
- UBQLN2 (ubiquilin 2)
- LSM14A (LSM14A mRNA processing body assembly factor)
- CD151 (CD151 molecule (Raph blood group))
- TPMT (thiopurine S-methyltransferase)
- DLG1 (discs large MAGUK scaffold protein 1)
- TBCB (tubulin folding cofactor B)
- TRPT1 (tRNA phosphotransferase 1)
- UBE2H (ubiquitin conjugating enzyme E2 H)
- ATG16L1 (autophagy related 16 like 1)
- DNM2 (dynamin 2)
- GLS (glutaminase)
- FAM114A1 (family with sequence similarity 114 member A1)
- AKR1B1 (aldo-keto reductase family 1 member B)
- ERBB2 (erb-b2 receptor tyrosine kinase 2)
- SDHA (succinate dehydrogenase complex flavoprotein subunit A)
- FBXL20 (F-box and leucine rich repeat protein 20)
- TFCP2 (transcription factor CP2)
- EIF3K (eukaryotic translation initiation factor 3 subunit K)
- DNM3 (dynamin 3)
- SMS (spermine synthase)
- KBTBD11 (kelch repeat and BTB domain containing 11)
- AAK1 (AP2 associated kinase 1)
- RBPMS (RNA binding protein, mRNA processing factor)
- TRIP13 (thyroid hormone receptor interactor 13)
- METTL5 (methyltransferase 5, N6-adenosine)
- MVB12A (multivesicular body subunit 12A)
- TUBB4B (tubulin beta 4B class IVb)
- DYNLRB1 (dynein light chain roadblock-type 1)
- CDKN1C (cyclin dependent kinase inhibitor 1C)
- CRYZ (crystallin zeta)
- FABP7 (fatty acid binding protein 7)
- IL18R1 (interleukin 18 receptor 1)
- DTD1 (D-aminoacyl-tRNA deacylase 1)
- FCF1 (FCF1 rRNA-processing protein)
- RHEB (Ras homolog, mTORC1 binding)
- RER1 (retention in endoplasmic reticulum sorting receptor 1)
- ADAM1A (ADAM metallopeptidase domain 1A (pseudogene))
- TUBB4A (tubulin beta 4A class IVa)
- PFKP (phosphofructokinase, platelet)
- ANXA4 (annexin A4)
- SRI (sorcin)
- LDHAL6B (lactate dehydrogenase A like 6B)
- CETN3 (centrin 3)
- CIZ1 (CDKN1A interacting zinc finger protein 1)
- IAH1 (isoamyl acetate hydrolyzing esterase 1 (putative))
- CSRP2 (cysteine and glycine rich protein 2)
- CAPN2 (calpain 2)
- MYL6 (myosin light chain 6)
- SLC4A4 (solute carrier family 4 member 4)
- GPX1 (glutathione peroxidase 1)
- CNDP2 (carnosine dipeptidase 2)
- NDRG1 (N-myc downstream regulated 1)
- DCTD (dCMP deaminase)
- RTL1 (retrotransposon Gag like 1)
- MAP4 (microtubule associated protein 4)
- ANPEP (alanyl aminopeptidase, membrane)
- C1orf35 (chromosome 1 open reading frame 35)
- PTGR2 (prostaglandin reductase 2)
- MIR513A1 (microRNA 513a-1)
- SIPA1L3 (signal induced proliferation associated 1 like 3)
- PKM (pyruvate kinase M1/2)
- SOD1 (superoxide dismutase 1)
- COG7 (component of oligomeric golgi complex 7)
- PALS2 (protein associated with LIN7 2, MAGUK p55 family member)
- AMACR (alpha-methylacyl-CoA racemase)
- CAPZA2 (capping actin protein of muscle Z-line subunit alpha 2)
- LACTB2 (lactamase beta 2)
- EPS8L2 (EPS8 signaling adaptor L2)
- RNASET2 (ribonuclease T2)
- G6PD (glucose-6-phosphate dehydrogenase)
- IMPA2 (inositol monophosphatase 2)
- SIRPA (signal regulatory protein alpha)
- IRAK2 (interleukin 1 receptor associated kinase 2)
- CLTA (clathrin light chain A)
- PLCB4 (phospholipase C beta 4)
- LINC00919 (long independently transcribed non-coding RNA 919)
- CTSZ (cathepsin Z)
- GPI (glucose-6-phosphate isomerase)
- PAK4 (p21 (RAC1) activated kinase 4)
- DNM1P26 (dynamin 1 pseudogene 26)
- BANF1 (barrier to autointegration nuclear assembly factor 1)
- MYH11 (myosin heavy chain 11)
- MAEA (macrophage erythroblast attacher, E3 ubiquitin ligase)
- SYNRG (synergin gamma)
- PPP1R9A (protein phosphatase 1 regulatory subunit 9A)
- PLEKHA2 (pleckstrin homology domain containing A2)
- ENPEP (glutamyl aminopeptidase)
- STAT1 (signal transducer and activator of transcription 1)
- C11orf68 (chromosome 11 open reading frame 68)
- CAPNS1 (calpain small subunit 1)
- LRRFIP2 (LRR binding FLII interacting protein 2)
- VLDLR (very low density lipoprotein receptor)
- GPC4 (glypican 4)

Lower abundance (100):
ABCC3, ACYP1, ANAPC7, BCAS2, BCKDHA, BRD8, BTK, CAMSAP1, CDC5L, CEP350, CNST, COIL, COMMD5, CPSF1, CPSF7, CSTF1, CTNNAL1, DCAKD, DECR2, DKC1, DNAJB11, DNAJB12, DPAGT1, ECHDC1, ELP3,
EMID1, FBL, FBLL1, FCHSD2, GALNS, GAR1, GEMIN2, GNB1L, GOPC, GTF2H1, GTF3C4, HNRNPA0, HNRNPUL1, IFT172, IK, KHK, KIF22, L2HGDH, LAMB2, LOC442389, MAP3K3, MB21D2, NAGA, NCDN, NDUFA7,
NHERF2, NIPBL, NOP10, NOP56, NOP58, NOP9, OPA3, OS9, OTULIN, PAK1IP1, PARS2, PHYKPL, PKP1, PLD3, PLRG1, PPM1D, PRPF19, PTPMT1, PXMP2, RAD51C, RBFOX2, RBM15, RBM15B, RBM22, RHOB,
RNF214, SCFD2, SCPEP1, SEC61G, SH3PXD2B, SMC6, SNRNP27, SNRNP40, SNRPD3, SREK1, SRSF6, SRSF7, SUPV3L1, TBK1, TECPR2, TIAL1, TRABD, TSC2, U2SURP, UBE4B, UHRF2, VPS36, VSNL1, ZFAND3, ZNF229
